Organism: Mus musculus
Source: Gene Ontology annotations
Aspect: cellular component
Evidence codes: IEA electronic annotation; ISO sequence orthology; ISS sequence or structural similarity

Genes annotated directly (2):
- Prpf31 (pre-mRNA processing factor 31): part of, ISS; IEA; ISO
- Snu13 (SNU13 homolog, small nuclear ribonucleoprotein (U4/U6.U5)): part of, ISS; IEA; ISO

GO term: U4atac snRNP
A ribonucleoprotein complex that contains small nuclear RNA U4atac, a heptameric ring of Sm proteins, as well as several proteins that are unique to the U4atac snRNP, most of which remain associated with the U4atac snRNA both while the U4atac snRNP is free or assembled into the U4atac/U6atac complex or into a series of spliceosomal complexes.
Identifier: GO:0005690
Synonyms: snRNP U4atac
Parent terms: is a spliceosomal snRNP complex
